Organism: Homo sapiens
Source: ChEA3 tissue library, colon
Content: genes co-expressed with the factor in samples of this tissue

Co-expressed genes (300):
GBP2, TAP1, NLRC5, GBP1, GBP5, EPSTI1, STAT5A, BTN3A1, TYMP, SBNO2, BTN3A3, JAK3, STAT2, CSF2RB, SAMD9L, PARP9, WIPF1, CD53, TAGAP, ADGRE5, FYB1, RASSF5, SLA, LCP2, CD2,
HCLS1, SP110, CYTH4, THEMIS2, IRF9, LILRB1, EVI2B, PTK2B, IL2RB, LCP1, DOK2, IFI16, TNFAIP2, HCK, EVI2A, ITGAL, SEMA4D, VSIR, HSH2D, PTPRC, LAPTM5, SLAMF1, ARHGAP25, HLA-E, SLC15A3,
ARHGDIB, SPI1, DAPP1, APOL2, AKNA, VAV1, IL18RAP, WAS, SRGN, LYN, ARHGAP9, CLEC4A, TNFRSF1B, ISG20, PTAFR, LITAF, IKZF1, CCR1, PIK3R5, CYBB, ARHGAP30, PTGES3P1, DOCK2, IFI30, FMNL1,
PARVG, PTPN6, STX11, NLRP1, APBB1IP, MOB3A, CD300A, ACAP1, IRF2, CD28, IGSF6, GPSM3, CLEC2B, BIN2, HLA-C, LSP1, GMFG, ITGB2, HLA-DRB1, CD48, SNX20, DOCK8, DOK3, NCF4, PIK3AP1,
MYO1G, RHOH, ST8SIA4, CD40LG, LILRB2, P2RY13, HLA-B, CD6, SASH3, TAP2, ALOX5, MSL3, CHST2, PRKCB, BTK, CIMAP1B, RASAL3, NCF2, CALHM6, ARID5A, HLA-A, UNC13D, GIMAP4, TLR8, TBXAS1,
KLF2, MLKL, LILRB3, CPNE5, PSTPIP1, RHOG, SUSD6, FCGR3A, CELF2, FES, IL10RA, INPP5D, APOL3, PREX1, CCR2, IPCEF1, LST1, PLCB2, FFAR2, ITGB7, PARP10, C16orf54, EFHD2, PLXNC1, FGR,
NBEAL2, ARRB2, SP140, ITGAX, CD3D, PIK3CD, FCGR1BP, LRRK2, PIM1, LAT2, FPR1, P2RY8, PSMB9, PLEKHO2, GIMAP2, IL16, POU2F2, TRIM22, TMC8, PLEK, CYLD, GLIPR2, CORO7, SECTM1, SELL,
SEMA4A, HRH2, NFAM1, RCSD1, NCF1C, ARHGAP45, SLAMF6, UBE2L6, SMAP2, ADAM8, TOMM20P2, RAB24, ARHGEF6, GMIP, LY96, BCL3, EVL, LILRA5, BCL2A1, MGAT1, FERMT3, STAT5B, NCF1B, LRRC25, PIM2,
SIRPB1, PILRA, SPOCK2, IL17RA, IFITM1, RAC2, SHFL, MYO1F, ADORA2A, CD37, GIMAP7, ALOX5AP, SIGLEC9, SOCS1, CD300C, CLEC7A, CORO1A, RNF149, CXCR2P1, LPXN, SELPLG, STK10, ARHGEF1, RP11-1094M14.8, SEPTIN1,
ARAP1, RIPOR2, SSH2, PLAAT4, NAMPT, ARHGAP4, R3HDM4, ICOS, OSCAR, FCGR1A, CDC42SE1, CCDC88B, CARD17P, SIGLEC5, ICAM3, DENND3, MYD88, PRKD2, AIM2, OAS2, KCNAB2, RUNX3, TIGIT, TRBC2, RGS14,
CASP4, ATG16L2, SAMHD1, AQP9, CXCR1, CD4, TRAT1, GBP4, CTSS, GPR171, MRTFA, NCF1, ADGRG3, ADCY7, C19orf38, IFNAR2, LIMD2, CD14, NOD2, NAGK, IFITM2, ETS1, STING1, APOBEC3A, CYBC1,
MNDA, FGD3, DEF6, HK3, LCK, JAML, CLEC4D, HAPLN3, TREML2, TINF2, GPR25, TMEM71, CERKL, TRBC1, FAM78A, FPR2, CD180, TRAC, RASGRP4, RASSF2, TLR2, RP4-576H24.2, CBFA2T3, FUT7, LILRA1

Transcription factor: IRF1 (interferon regulatory factor 1)
